Organism: Danio rerio
Source: FishEnrichr library Phenotype GeneRIF Predicted zscore
Set type: genes predicted for the term from their co-expression with genes already linked to it

Genes (94):
actn3a, adgra2, akt2, amotl2a, atp1a2a, cav1, cav3, cdh2, cemip2, chrnd, col11a2, col12a1b, col18a1a, col4a5, col4a6, ctnna1, dag1, dmd, dock1, dtnba, dusp6, erbb2, fbn3, fgfr1a, flncb,
frem1b, frem3, gapdh, gli1, gli2b, gpib, hmcn2, hsp90aa1.1, hspb11, hspb7, igf2bp1, il6st, itga5, jam3b, kank2, lama5, lamb1a, lrp5, lrrc39, macf1a, mef2ca, mmp15b, msrb3, mybpc1, mybpc2b,
myh10, myh9a, myhz2, mylpfa, myo18aa, myo18ab, myo1cb, ngs, nme2b.2, notch1b, ntn2, pard6gb, pdlim7, piezo1, plod1a, plxnb2a.1, ppp2r3a, prdm5, ptch2, rapsn, rbm24b, rnf207b, rock2a, ryr1a, scrib,
smtlb, smyd1a, smyd1b, smyhc1, sox9a, sptan1, stac3, sulf1, tbx15, tgfb3, tnnt2a, trim63a, trpv4, unc45b, vclb, vdac2, wwtr1, yap1, zeb1b

Set: twitch skeletal muscle contraction
